glycerophospholipid metabolic process
Canis lupus familiaris, Gene Ontology annotations

The chemical reactions and pathways involving glycerophospholipids, any derivative of glycerophosphate that contains at least one O-acyl, O-alkyl, or O-alkenyl group attached to the glycerol residue.

Identifier: GO:0006650
Synonyms: glycerophospholipid metabolism; phosphoglyceride metabolic process; phosphoglyceride metabolism
Parent terms: is a phospholipid metabolic process; is a glycerolipid metabolic process
Child terms with annotated genes: GPI anchor metabolic process (27); phosphatidylserine metabolic process (12); phosphatidylethanolamine metabolic process (20); CDP-diacylglycerol metabolic process (4); platelet activating factor metabolic process (3); phosphatidylcholine metabolic process (31); phosphatidylglycerol metabolic process (16); phosphatidic acid metabolic process (17); glycerophospholipid biosynthetic process (126); glycerophospholipid catabolic process (18); phosphatidylinositol metabolic process (62); 1-phosphatidyl-1D-myo-inositol 4,5-bisphosphate metabolic process (3); 1-phosphatidyl-1D-myo-inositol 3,5-bisphosphate metabolic process (3); lysobisphosphatidic acid metabolic process (2)
Aspect: biological process
Evidence codes: IEA electronic annotation; ISS sequence or structural similarity

Genes annotated directly (1):
- PLA2G15 (phospholipase A2 group XV): involved in, ISS; IEA

Genes annotated directly: involved in, IEA (5):
ABHD4, GNPAT, LPCAT2, PGP, PNPLA3

Further genes annotated to more specific terms (210):
PIK3CA, PEMT, PLAAT1, PCYT2, TTC7A, PLA2G2D, AGPAT5, PLA2G1B, MTMR3, A0A8I3NLZ1, PIGV, INPP5A, PIK3R1, ARV1, ABHD8, PIP4P2, PIK3CD, PIGS, PI4K2B, PNPLA8, INPP5B, PIGO, ABHD12B, PLA2G6, MTM1,
MTMR9, BPNT1, INPP1, PIGF, IMPA1, PLA2G4F, PIP5K1C, PNPLA7, SOCS3, INPP5D, PI4KA, SOCS5, TAMM41, PLA2G4B, ETNK2, IP6K3, PRDX6, HYCC1, INPP4B, VAC14, PLA2G3, PLCB2, LCLAT1, PLA2G4A, PIK3C2B,
PLCL1, HADHA, PIKFYVE, CISH, MBOAT2, ALOX15, PLCG1, PIGL, CDIPT, INPP5K, PIP4K2B, PIK3CB, LOC487974, CLN3, CHKA, DGKQ, IMPA2, PIGP, LIPI, PGAP1, PLCB1, PIP5KL1, PCYT1A, PGS1, PLA2G10,
DGKE, ETNK1, ITPKB, SOCS6, TAFAZZIN, PLA2G4E, SOCS4, PIGN, PGAP2, PIGZ, A0A8I3N3D5, CHPT1, ABHD12, MTMR10, PIGC, TMEM150A, PTDSS2, EFR3B, DGKA, FIG4, APOA2, MTMR1, CDS2, PI4K2A, PLD1,
MTMR7, PIP5K1B, GDPD1, PISD, PLCL2, SOCS2, MBOAT7, MTMR12, PGAP4, NAPEPLD, CHKB, PIK3R4, ABHD5, PLAAT5, ABHD3, LPCAT3, ITPKC, PLCG2, PLCB3, MTMR4, SACM1L, PIP4K2A, PIP4P1, AGPAT1, DGKG,
DGKK, PTPMT1, PLCH2, PLA2G2F, PIGW, PLCH1, ABHD16A, CDS1, PIGQ, PIK3CG, MPPE1, ACP6, SELENOI, PIK3C2A, SYNJ1, ITPKA, PIGU, ENPP2, SOCS7, PTEN, PITPNC1, IP6K1, PLCB4, MBOAT1, PIP5K1A,
PIGM, PIGK, GDPD3, DPM1, INPP4A, CEPT1, LIPH, PON1, PLA2G2E, APOA4, PLD2, ATG14, PLA2G4D, AGPAT2, PIK3C3, GPCPD1, PCYT1B, MTMR6, PLAAT4, PIGX, PIGG, APOA1, OCRL, MTMR11, LPCAT4,
PLCE1, DPM2, INPP5E, SMPD4, HYCC2, PLAAT3, THEM5, SYNJ2, BPNT2, UVRAG, PNPLA6, PIGB, PGAP3, PLA2G7, ABHD6, INPP5F, ABHD16B, ATM, PIGH, CWH43, INPP5J, GPAM, INPPL1, PIK3C2G, PIK3R2,
PI4KB, PIP4K2C, LOC100856339, PLA2G2C, HDHD5, PTDSS1, IP6K2, MTMR2, TTC7B, LPGAT1
